# 17068154-Table3

Organism: Homo sapiens
Source: Harmonizome dataset GeneSigDB Published Gene Signatures
Set type: PubMedID
Association: gene-PubMedID associations by PubMedID of publication reporting gene signature
Measurement: association by data aggregation

Genes (49):
ADA, BCL11A, BEX2, BLNK, C3AR1, CACNA2D4, CBFA2T3, CD14, CD33, CLEC5A, CLEC7A, CTSG, CX3CR1, FCGR1A, FCMR, FCN1, GPR160, HES6, IFNLR1, IGLL1, JCHAIN, KCNE3, KCNK17, LDLRAD4, MNDA,
MYO6, NAPSB, PDZRN3, PFKFB2, PPM1K, PTPRS, RASD1, RGS18, RUNX2, SCN3A, SDK2, SELL, SERHL, SERHL2, SIGLEC6, SLC38A1, SOX4, SPIB, TCL1A, TLR8, TNNI2, UGCG, VSIG4, WASF1

Study: PMID:17068154
Link: http://genesigdb.org/genesigdb/signaturedetail.jsp?signatureId=17068154-Table3
